Organism: Rattus norvegicus
Source: miEAA, GO Annotations indirect mature

microRNAs (3):
rno-miR-150-5p, rno-miR-290, rno-miR-342-3p

microRNA set: G protein-coupled adenosine receptor activity (GO:0001609)
